Organism: Homo sapiens
Source: Probes & Drugs

Targets (4):
- MC1R (melanocortin 1 receptor): cellular pActivity 7.59
- MC4R (melanocortin 4 receptor): cellular pActivity 5.67
- MC5R (melanocortin 5 receptor): cellular pActivity 6.59
- MC3R (melanocortin 3 receptor): cellular pActivity 5.54

Compound: CHEMBL3601432
